Organism: Danio rerio
Source: ZFIN single-gene phenotypes, by affected structure or process
Aspect: zebrafish anatomy

Genes whose perturbation gives this phenotype (5):
- woe: (decreased distance ventrolateral optic tract) woe<tr221z/tr221z> ZDB-PUB-970210-36
- slc35b2 (solute carrier family 35 member B2): (composition) slc35b2<to216z/to216z> ZDB-PUB-970210-36
- cyfip2 (cytoplasmic FMR1 interacting protein 2): (composition) cyfip2<ta229f/ta229f> ZDB-PUB-970210-36; (composition) cyfip2<tr230b/tr230b> ZDB-PUB-970210-36
- extl3 (exostosin like glycosyltransferase 3): (composition) extl3<te242/te242> ZDB-PUB-970210-36; (composition) extl3<tm317c/tm317c> ZDB-PUB-970210-36; (composition) extl3<tw24/tw24> ZDB-PUB-970210-36; 5 more
- ext2 (exostosin glycosyltransferase 2): (composition) ext2<to273b/to273b> ZDB-PUB-970210-36; (composition) ext2<tw25e/tw25e> ZDB-PUB-970210-36; (composition) ext2<tf205/tf205> ZDB-PUB-970210-36

Phenotype: dorsomedial optic tract
Identifier: ZFA:0000655
Synonyms: tractus opticus dorsomedialis
Parent terms: is a diencephalic white matter; part of optic tract
